Set: regulation of feeding behavior (GO:0060259)
Species: Caenorhabditis elegans
Database: WormEnrichr library GO Biological Process 2018
Set type: genes annotated to a Gene Ontology biological process

Genes (13):
ags-3, cfap-20, daf-1, daf-2, daf-4, daf-7, egl-21, egl-3, egl-4, goa-1, ric-8, tax-2, unc-31
